Disease: Foramen Ovale, Patent
Species: Homo sapiens
Database: DisGeNET, all sources
UMLS: C0016522
Class: Congenital Abnormality

Score 0.3 or more (1):
- NKX2-5 (NK2 homeobox 5)

Score 0.1 to 0.3 (53):
- GATA4 (GATA binding protein 4)
- CCN1 (cellular communication network factor 1)
- NTF3 (neurotrophin 3)
- ACADVL (acyl-CoA dehydrogenase very long chain)
- COL11A1 (collagen type XI alpha 1 chain)
- DVL3 (dishevelled segment polarity protein 3)
- FGF14 (fibroblast growth factor 14)
- FLNC (filamin C)
- GAA (alpha glucosidase)
- GATA6 (GATA binding protein 6)
- GDF1 (growth differentiation factor 1)
- HNRNPK (heterogeneous nuclear ribonucleoprotein K)
- HSPA9 (heat shock protein family A (Hsp70) member 9)
- IGF1R (insulin like growth factor 1 receptor)
- MYH6 (myosin heavy chain 6)
- NF1 (neurofibromin 1)
- NONO (non-POU domain containing octamer binding)
- NOTCH1 (notch receptor 1)
- PLD1 (phospholipase D1)
- PPP1CB (protein phosphatase 1 catalytic subunit beta)
- RAC1 (Rac family small GTPase 1)
- RPL11 (ribosomal protein L11)
- SOS1 (SOS Ras/Rac guanine nucleotide exchange factor 1)
- STAT1 (signal transducer and activator of transcription 1)
- MAP3K7 (mitogen-activated protein kinase kinase kinase 7)
- TALDO1 (transaldolase 1)
- NKX2-1 (NK2 homeobox 1)
- TKT (transketolase)
- UBE2A (ubiquitin conjugating enzyme E2 A)
- TRRAP (transformation/transcription domain associated protein)
- LTBP4 (latent transforming growth factor beta binding protein 4)
- PIGQ (phosphatidylinositol glycan anchor biosynthesis class Q)
- CHST3 (carbohydrate sulfotransferase 3)
- TMEM94 (transmembrane protein 94)
- TSFM (Ts translation elongation factor, mitochondrial)
- STAMBP (STAM binding protein)
- MED13L (mediator complex subunit 13L)
- ADNP (activity dependent neuroprotector homeobox)
- PIGN (phosphatidylinositol glycan anchor biosynthesis class N)
- AAR2 (AAR2 splicing factor)
- PHGDH (phosphoglycerate dehydrogenase)
- B3GAT3 (beta-1,3-glucuronyltransferase 3)
- DSE (dermatan sulfate epimerase)
- ASCC1 (activating signal cointegrator 1 complex subunit 1)
- NCAPG2 (non-SMC condensin II complex subunit G2)
- FANCI (FA complementation group I)
- PEX26 (peroxisomal biogenesis factor 26)
- PACS1 (phosphofurin acidic cluster sorting protein 1)
- WDR35 (WD repeat domain 35)
- NSD1 (nuclear receptor binding SET domain protein 1)
- ALG12 (ALG12 alpha-1,6-mannosyltransferase)
- ASXL1 (ASXL transcriptional regulator 1)
- FLCN (folliculin)

Score below 0.1, mostly text-mined (19):
- F2 (coagulation factor II, thrombin)
- F5 (coagulation factor V)
- ARSD (arylsulfatase D)
- MTHFR (methylenetetrahydrofolate reductase)
- P2RY12 (purinergic receptor P2Y12)
- APOC3 (apolipoprotein C3)
- ATP1A2 (ATPase Na+/K+ transporting subunit alpha 2)
- CHM (CHM Rab escort protein)
- COX8A (cytochrome c oxidase subunit 8A)
- F3 (coagulation factor III, tissue factor)
- MSX2 (msh homeobox 2)
- NPPB (natriuretic peptide B)
- RENBP (renin binding protein)
- VWF (von Willebrand factor)
- NNT (nicotinamide nucleotide transhydrogenase)
- CHDH (choline dehydrogenase)
- G6PC3 (glucose-6-phosphatase catalytic subunit 3)
- CLNK (cytokine dependent hematopoietic cell linker)
- C20orf181 (chromosome 20 putative open reading frame 181)
